# regulation of reactive oxygen species biosynthetic process (GO:1903426)

Organism: Mus musculus
Source: miEAA, GO Annotations indirect mature

microRNAs (9):
mmu-miR-1952, mmu-miR-1264-3p, mmu-miR-709, mmu-miR-677-5p, mmu-miR-1199-5p, mmu-miR-9-5p, mmu-miR-298-5p, mmu-miR-340-5p, mmu-miR-137-3p
